microRNA set: GO0071371 cellular response to gonadotropin stimulus
Species: Homo sapiens
Database: miEAA, miRWalk GO mature

microRNAs (20):
hsa-miR-200a-3p, hsa-miR-124-3p, hsa-miR-148b-3p, hsa-miR-181a-5p, hsa-miR-98-5p, hsa-miR-183-5p, hsa-miR-181d-5p, hsa-miR-15a-5p, hsa-miR-140-5p, hsa-miR-92b-3p, hsa-miR-181b-5p, hsa-let-7b-5p, hsa-let-7f-5p, hsa-miR-16-5p, hsa-miR-128-3p, hsa-miR-1-3p, hsa-miR-375-3p, hsa-miR-181c-5p, hsa-miR-20a-5p, hsa-miR-212-3p
